# rabeprazole pharmacokinetics pathway

Organism: Homo sapiens
Source: Rat Genome Database Pathway Ontology annotations
Evidence codes: EXP inferred from experiment

The pathway of processing - absorption, distribution, metabolism or elimination - of rabeprazole, a compound in the class of proton pump inhibitors. Genetic variations can result in changes in the availability of the drug.

Genes annotated directly (2):
- ATP4A (ATPase H+/K+ transporting subunit alpha): EXP from SMPDB
- ATP4B (ATPase H+/K+ transporting subunit beta): EXP from SMPDB

Identifier: PW:0001847
Parent terms: is a rabeprazole drug pathway
